# SK-N-MM

Organism: Homo sapiens
Source: Enrichr library DepMap CRISPR GeneDependency CellLines 2023
Set type: genes whose CRISPR knockout reduces the fitness of a cancer cell line
Resource: https://depmap.org/

Genes (409):
AAAS, AARS2, AASDHPPT, ABHD17A, ABRAXAS1, ACSL3, ADAT2, ADAT3, ADH5, AGAP9, AGPAT1, AIFM1, AMBRA1, ANAPC13, AP3S1, AQP7, ARF6, ARMC6, ASH2L, ASPM, ATIC, ATP13A1, ATP5MC2, ATP5MG, ATP5PF,
ATP5PO, ATXN10, BAD, BAP1, BCS1L, BIRC2, BLM, BRAT1, BRMS1, BTAF1, C11orf68, C16orf86, C17orf58, C18ORF21, C1orf162, C2CD4D, C9orf78, CA5A, CAB39, CACNB3, CAD, CARM1, CCDC144A, CCDC74B, CCNB1IP1,
CD2BP2, CDC25B, CDC42SE1, CDIN1, CDK5RAP3, CDK6, CEND1, CENPX, CEP55, CHKA, CHMP1A, CHTF18, CHTF8, CIT, CLCC1, CNN2, CNPY2, COA5, COA6, COA7, COASY, COIL, COP1, COX15, COX5B,
COX6C, COXFA4, CPOX, CRYGD, CSH2, CTAGE9, CTC1, CTDNEP1, CUL2, CXXC1, CYC1, DCPS, DDA1, DDX1, DET1, DHODH, DHX30, DICER1, DLST, DNAJA1, DNLZ, DOLK, DPH1, DPH2, DPY19L2,
DPY30, DSCC1, EAF1, EARS2, EEFSEC, EHMT2, EIF3K, EIF4H, ELOF1, EMC1, EMC2, EMC6, EPOP, ERCC6L, EXOC8, FAAP100, FAAP24, FANCA, FANCC, FANCE, FANCF, FANCL, FANCM, FARS2, FASN,
FERMT2, FLVCR1, FOSL1, FPGS, FUBP1, FURIN, FZR1, GANAB, GART, GATAD2A, GATB, GCSH, GET1, GFM1, GGTLC1, GLMN, GLRX3, GLRX5, GOLGA6D, GOLGA8N, GOLGA8R, GOT2, GPAT2, GSDMA, GTF3C6,
GUCA2A, H2AC7, H2AC8, H2BC3, HAPLN2, HEATR3, HMGN1, HNRNPA1, HNRNPA1L2, HNRNPA2B1, HNRNPF, HNRNPUL2, HSD17B10, HUS1, IBA57, IDH3A, IGF1R, IGLON5, IMMT, IMPDH2, INS, INTS10, INTS13, INTS14, INTS15,
IPMK, IPPK, IRS2, ISCA1, IST1, ITGB5, ITPK1, KAT2A, KAT7, KCNJ9, KDM8, KIF14, KIF18B, KMT2B, KRABD5, KRT33A, KRTAP5-1, KRTAP5-3, KRTAP9-6, KRTAP9-8, KRTCAP2, LARS2, LCE3A, LDB1, LIN37,
LMNA, LRRC37A3, LSM12, MAPRE1, MARCHF5, MBTD1, MBTPS2, MCMBP, MEN1, METTL1, METTL17, MIMS1, MIPEP, MMGT1, MRE11, MRPL11, MRPL12, MRPL16, MRPL19, MRPL20, MRPL28, MRPL3, MRPL9, MRPS2, MRPS25,
MRPS26, MRPS27, MRPS6, MRPS9, MT1G, MTHFD1, MTIF2, MXRA7, MYBL2, NAA35, NABP2, NAMPT, NASP, NCDN, NDE1, NDUFA13, NDUFA2, NDUFAF3, NFKBIE, NME2, NMNAT1, NR2C2AP, NRDC, NSMCE1, NSMCE2,
NSUN4, NUTM2A, OLFML3, OR4C46, OR8I2, ORC3, OST4, PARS2, PCNX3, PDCD5, PDCD6IP, PDE12, PFAS, PFDN4, PGBDF, PGM3, PGP, PHF12, PIK3CA, PIK3R4, PITRM1, PMVK, PNISR, PNKP, POLG,
POLR1G, POM121, POTEH, POTEM, PPP6R3, PRAMEF20, PRPF39, PRUNE1, PSTK, PTBP1, PTCD1, PTDSS1, PTP4A1, PTTG1, PYM1, QRSL1, RAB10, RAB6A, RABIF, RANBP1, RASA4, RBM10, RBM12, RBSN, RCOR2,
RELA, RIPK3, RMI2, RNF168, RNF31, RPIA, RPRD1B, RPRD2, RSPH9, RTRAF, RTTN, SAP130, SCNM1, SCRN2, SCYL1, SDHAF2, SDHB, SEPHS2, SEPSECS, SETDB1, SHLD1, SHLD2, SIVA1, SLC16A5, SLC25A38,
SLC25A5, SLC38A2, SLC3A2, SLC4A7, SMARCA4, SMARCAL1, SMIM3, SMS, SNRNP48, SPATA31A7, SRRM2, SSBP1, STAG2, STN1, SVBP, SYNCRIP, TADA2B, TADA3, TAF13, TAF5L, TAF6L, TECR, TEDC1, TEDC2, TEN1,
TERF2IP, TFPT, THRAP3, TIGD3, TKT, TMEM127, TMSB10, TMX2, TNPO1, TOMM70, TOR2A, TPRKB, TRAF2, TRMT10C, TRMT6, TRMT61A, TRNAU1AP, TSPYL5, TUBD1, TUBE1, TUFM, TWNK, TXNRD1, UBA5, UBE2S,
UBE2T, UBE2V1, UBE3D, UBR5, UCHL5, UCN, UFC1, UGP2, UMPS, UQCC3, UQCRB, USP18, UTP14A, VEZF1, VEZT, VPS16, VPS45, VPS4A, VPS54, VPS8, WARS2, WDR4, WDR73, WRN, XAGE3,
XRCC2, YTHDF2, ZNF273, ZNF468, ZNF593, ZNF658, ZNF91, ZNF98, ZRANB2
